Organism: Rattus norvegicus
Source: Gene Ontology annotations
Aspect: biological process
Evidence codes: IBA biological aspect of ancestor; IEA electronic annotation; IMP mutant phenotype; ISO sequence orthology; ISS sequence or structural similarity; NAS non-traceable author statement; TAS traceable author statement

Genes annotated directly (33):
- Ap3b1 (adaptor related protein complex 3 subunit beta 1): acts upstream of or within, ISO | involved in, IEA
- Ap3d1 (adaptor related protein complex 3 subunit delta 1): acts upstream of or within, ISO | involved in, IEA
- Ap4m1 (adaptor related protein complex 4 subunit mu 1): involved in, IEA; ISS; ISO
- Arfip1 (ARF interacting protein 1): acts upstream of or within, ISO | involved in, IBA
- Cd74 (CD74 molecule): acts upstream of or within, ISO | involved in, IEA
- Drd1 (dopamine receptor D1): involved in, IMP PMID:16641250
- Dynlt1 (dynein light chain Tctex-type 1): involved in, TAS PMID:10399916
- Erp29 (endoplasmic reticulum protein 29): involved in, TAS PMID:12039039
- Gfap (glial fibrillary acidic protein): acts upstream of or within positive effect, ISO
- Glg1 (golgi glycoprotein 1): involved in, NAS PMID:7768993
- Grk3 (G protein-coupled receptor kinase 3): involved in, IMP PMID:8276821
- Kcnip3 (potassium voltage-gated channel interacting protein 3): involved in, IMP PMID:12829703
- Klc1 (kinesin light chain 1): involved in, IMP PMID:19861499
- Kpna2 (karyopherin subunit alpha 2): involved in, TAS PMID:11988093
- Kpna2l1 (karyopherin subunit alpha 2 like 1): involved in, TAS PMID:11988093
- Marcks (myristoylated alanine rich protein kinase C substrate): involved in, IMP PMID:11882609
- Napa (NSF attachment protein alpha): acts upstream of or within, ISO | involved in, IEA; IBA
- Ngfr (nerve growth factor receptor): involved in, ISS; ISO
- Scamp2 (secretory carrier membrane protein 2): involved in, TAS PMID:11050114
- Scg5 (secretogranin V): involved in, ISS; ISO
- Snx27 (sorting nexin 27): involved in, IMP PMID:17828261; ISO
- Snx8 (sorting nexin 8): involved in, IBA; IEA; ISO
- Snx9 (sorting nexin 9): acts upstream of or within, ISO | involved in, IEA; ISO
- Sort1 (sortilin 1): involved in, NAS PMID:9452485
- Tbc1d13 (TBC1 domain family, member 13): involved in, IBA; ISO
- Timm23 (translocase of inner mitochondrial membrane 23): involved in, IMP PMID:9538267
- Timm44 (translocase of inner mitochondrial membrane 44): involved in, IMP PMID:9538267
- Tmed10 (transmembrane p24 trafficking protein 10): involved in, TAS PMID:17101722; NAS PMID:8663407; IBA; ISO
- Tmed2 (transmembrane p24 trafficking protein 2): involved in, NAS PMID:8663407; IBA; ISO
- Vamp1 (vesicle-associated membrane protein 1): involved in, TAS PMID:9358054
- Vipas39 (VPS33B interacting protein, apical-basolateral polarity regulator, spe-39 homolog): acts upstream of or within, ISO | involved in, IBA; ISO
- Vps33b (VPS33B, late endosome and lysosome associated): acts upstream of or within, ISO | involved in, IBA
- Wls (Wnt ligand secretion mediator): involved in, IBA; ISO

Genes annotated directly: involved in, IEA (118):
AABR07071244.1 Ap1b1 Ap1g1 Ap1g2 Ap1m1 Ap1m2 Ap1s1 Ap1s2 Ap1s3 Ap2a1 Ap2a2 Ap2b1 Ap2m1 Ap2s1 Ap3b2 Ap3m1 Ap3m2 Ap3s1 Ap3s2 Ap4b1 Ap4e1 Ap4s1 Appbp2 Bcap29 Bcap31
Chm Chml Clta Cltb Cltc Cog3 Copa Copb1 Copb2 Copg1 Copg2 Copz1 Cse1l ENSRNOG00000062839 ENSRNOG00000064831 Exoc6 Exoc6b Exph5 Fcho1 Gga2 Gga3 Ipo11 Ipo13 Ipo4 Ipo5
Ipo7 Ipo8 Ipo9 Kpnb1 LOC102549158 Mlph Myrip Napg Nup214 Ramp1 Ramp2 Ramp3 Ranbp17 Ric1 Rims1 Rims2 Rph3a Rph3al Sar1a Sar1b Sec23a Sec23b Sec24a Sec24b Sec24c
Sec24d Sec61b Sec61g Sec61gl2 Sec61gl4 Sec61gl5 Selenos Snapin Snx10 Snx11 Snx2 Snx33 Snx5 Srpra Ston1 Stx16 Stx18 Stx19 Sytl1 Sytl2 Sytl3 Sytl4 Sytl5 Tgfbrap1 Tnpo1
Tnpo2 Tomm20 Tomm20l Tomm22 Tpr Uso1 Vps11 Vps16 Vps18 Vps39 Vps41 Vti1a Vti1b Xpo1 Xpo5 Xpo6 Xpo7 Xpot

Genes annotated directly: involved in, IBA (59):
Arf1 Arf2 Arf3 Arf4 Arf5 Arf6 Arfip2 Arfrp1 Arl1 Arl11 Arl14 Arl4a Arl4c Arl4d Arl5a Arl5b Arl5c Arl6 Dnajc27 Ift22 Pick1 Rab14 Rab17 Rab18 Rab19
Rab1a Rab1b Rab20 Rab21 Rab23 Rab28 Rab29 Rab31 Rab38 Rab43 Rab5a Rab5al1 Rab5b Rab5c Rab6a Rab6b Rabl2 Rabl3 Scfd1 Stx8 Stxbp1 Stxbp2 Stxbp3 Tmed1 Tmed11
Tmed3 Tmed4 Tmed5 Tmed6 Tmed7 Tmed9 Trim23 Vps33a Vps45

Genes annotated directly: involved in, IEA; ISO (12):
- Gga1 (golgi associated, gamma adaptin ear containing, ARF binding protein 1)
- Pdcd6 (programmed cell death 6)
- Snx1 (sorting nexin 1)
- Snx6 (sorting nexin 6)
- Sorcs2 (sortilin-related VPS10 domain containing receptor 2)
- Snx13 (sorting nexin 13)
- Ift27
- C10h17orf75 (similar to human chromosome 17 open reading frame 75)
- Abca12 (ATP binding cassette subfamily A member 12)
- Cog7 (component of oligomeric golgi complex 7)
- Unc93b1 (unc-93B1 regulator of TLR signaling)
- Wdr11 (WD repeat domain 11)

Genes annotated directly: involved in, IEA; IBA (15):
Stx6 Stx12 Stx7 Stx2 Stx5 Stx1b Vps26a Napb Vps26b Vps26c Stx11 Stx17 Stx3 Stx1a Stx4

Genes annotated directly: involved in, ISO (11):
Acd Bloc1s2 Fam91a1 Gpihbp1 Hdac6 Kif13a Laptm5 Mpdz Myo6 Nsf Tuba1a

Genes annotated directly: acts upstream of or within, ISO (10):
- Apba1 (amyloid beta precursor protein binding family A member 1)
- Aspscr1 (ASPSCR1 tether for SLC2A4, UBX domain containing)
- Cdk5 (cyclin-dependent kinase 5)
- Creld2 (CRELD disulfide isomerase 2)
- Grik2 (glutamate ionotropic receptor kainate type subunit 2)
- Large1 (LARGE xylosyl- and glucuronyltransferase 1)
- Myo7a (myosin VIIA)
- Psap (prosaposin)
- Rffl (ring finger and FYVE-like domain containing E3 ubiquitin protein ligase)
- Ywhah (tyrosine 3-monooxygenase/tryptophan 5-monooxygenase activation protein, eta)

Genes annotated directly: involved in, ISS; IEA; ISO (4):
Cttn, Ehd1, Slu7, Syndig1

Further genes annotated to more specific terms (255):
1700009N14Rikl, Abra, Adar, Agap3, Agt, Ahcyl1, Akirin2, Ankle1, Appl1, Appl2, Atf2, Atp6ap1, Bcl3, Bcr, Bloc1s6, Bmal1, C2cd5, Calr, Camsap3, Cchcr1, Cd24, Cdkn1a, Cep131, Cfl1, Chp1,
Clip1, Clip3, Clu, Cry2, Cwh43, Ddx5, Desi1, Dlg2, Dnlz, Dtnbp1, Dyrk1a, E2f3, Egr2, Eif4enif1, Elavl1, ENSRNOG00000069417, Erbin, Fam53b, Fam53c, Fgf9, Frat1, Gcc2, Gckr, Glp1r, Gnptab,
Gpn1, Gpn3, Grip1, Grip2, Grpel1, Grpel2, Gsk3b, Heatr3, Hgs, Hikeshi, Hsp90aa1, Hspa4, Hspa5, Hspa8, Hspa9, Hspb1, Igf2r, Il33, Ing1, Irgm, Itgb1, Kcnq2, Kcnq3, Kif1a, Kif5a,
Kif5b, Kif5c, Kpna1, Kpna3, Kpna4, Kpna5, Kpna6, Kpna7, Lamp2, Lhcgr, Lmna, Lonp2, Lrrc1, Lrrc7, Lrrk2, Lyset, M6pr, Map1a, Mapk8ip3, Mbtps1, Mecp2, Med1, Mmp12, Mon1a, Mon1b,
Mtch1, Mtch2, Myo5a, Myo5b, Nbr1, Ncoa4, Ndp, Nedd4, Neto1, Nfatc3, Nfkbia, Nos3, Notch1, Npm1, Nr4a1, Nsg1, Nup107, Nup133, Nup153, Nup155, Nup160, Nup188, Nup35, Nup42, Nup50,
Nup54, Nup62, Nup62cl, Nup85, Nup88, Nup93, Nup98, Nutf2, Nutf2l1, Nxt1, Pam16, Pex1, Pex10, Pex12, Pex13, Pex14, Pex16, Pex19, Pex2, Pex26, Pex3, Pex39, Pex5, Pex5l, Pex6,
Pex7, Phb2, Phip, Pik3r1, Pik3r4, Pkd1, Pml, Pola2, Pom121, Pom121l2, Ppp3ca, Prickle1, Ptpn23, Pttg1ip, Rab11a, Rab27b, Rab7a, Rab8a, Rab8b, Ran, Ranbp2, Ranbp3, Ranbp3l, Ranbp6, Rasl2-9,
Reep2, Rftn1, Rilpl1, Rilpl2, Romo1, Rpain, Rtn2, Samm50, Scarb2, Scrib, Sec13, Sec61a1, Sec61a2, Sec62, Sec63, Sfn, Sirt6, Six2, Six3, Smurf1, Snap23, Snf8, Snupn, Snx16, Sorl1,
Spag17, Spg11, Sprn, Sqstm1, Srp14, Srp14l1, Srp54a, Stam, Stat3, Stk3, Stk4, Strada, Stradb, Syk, Tert, Tgfb1, Timm17a, Timm17b, Timm21, Timm50, Tmco6, Tnpo3, Tomm34, Tomm40, Tomm40l,
Tomm7, Tomm70, Tp53, Traf3ip2, Tram1, Tram1l1, Tram2, Trarg1, Trim37, Tsc2, Txnip, Umod, Usp9x, Vamp4, Vps25, Vps28, Vps35, Vps36, Vps37b, Vps37c, Vps37d, Vps4a, Vps53, Vps54, Vps8,
Washc1, Wdr72, Xpo4, Zfand2b, Zfyve16

GO term: intracellular protein transport
The directed movement of proteins in a cell, including the movement of proteins between specific compartments or structures within a cell, such as organelles of a eukaryotic cell.
Identifier: GO:0006886
Parent terms: is a protein transport; is a intracellular transport; part of intracellular protein localization
Child terms with annotated genes: protein import into nucleus (116); protein export from nucleus (33); protein targeting to vacuole (40); endocytosed protein transport to vacuole (1); protein transport within lipid bilayer (10); protein transport to vacuole involved in ubiquitin-dependent protein catabolic process via the multivesicular body sorting pathway (6); protein import into peroxisome membrane (6); intracellular protein transmembrane transport (59); misfolded protein transport (1); polyubiquitinated protein transport (1); protein transport along microtubule (19); neurotransmitter receptor transport, postsynaptic endosome to lysosome (2); endosome to plasma membrane protein transport (21); alpha helical protein insertion into mitochondrial outer membrane (3)
